# mast

Organism: Homo sapiens
Source: Harmonizome dataset GeneRIF Biological Term Annotations
Set type: biological term
Association: gene-biological term associations from literature-supported statements describing functions of genes
Measurement: association by literature curation

Genes (329):
PTGER2 IL1A LPAR5 PLTP BCL2 CCL1 NSF SELE F2 KIT CMA1 IL6 CD226 S100A8 EGFR AKT1 PLCG1 LYN RASGRP4 CXCR2 PTAFR IL27 CNR2 POMC P2RY6
IFNA2 RORC FGF12 C3 CASP3 CYSLTR1 IL33 TNFRSF4 NHERF1 SERPINB4 CYP26B1 MILR1 TPSAB1 LEPR CXCL12 TRPV2 SPINT2 DEFB103B CCL4 HRH2 IL1B PRKCH PLD1 IFNG ALOX5
SYK PF4 CCR1 CADM1 NLRP3 CCL11 CNR1 CLEC11A NRAS NFATC2 KCNN4 C5 CD52 NOS1 UNC13D HPGD CTSB FCGR2A MS4A2 HSPG2 FCGR1A TRPV6 HMGB1 IL13RA1 F2RL1
SLC30A4 CCL2 IL22 VAMP7 REN GJA1 TNFRSF8 CRHR2 MIR143 AMBP CD14 CD72 CD160 IL17A ADM SERPINE1 STX3 CCL20 CXCL1 CCR4 IL10 LILRB2 IL33R IL24 TAC1
ACE2 LILRB5 GNAI3 HAVCR2 APP ALDOA IL13 TNFSF11 IL1R1 NOD2 CD1A DYNLL1 SPG21 SPI1 FCER2 CCL5 LTB4R GSK3B SIGLEC8 HRH4 PRKCE CAMP NGF NGFR HIF1A
CCR8 C5AR1 ADAM17 CASP8 SELPLG ITGB1 EFHD2 TGFB2 TNFSF8 FPR2 MRGPRX2 VSTM1 TRPA1 ADORA2B CYSLTR2 CTNNB1 CD9 AR NFATC1 CRH TGFB1 SIGLEC7 VEGFA IL5 TNF
IFNL1 CD44 MIR132 KITLG NOS3 FLT1 MTOR STAT1 MITF NOTCH1 ARRB1 SOD1 YKT6 CASP1 PRG2 LEP APOA1 ANG DEFB4A ADORA2A JUN LAMA5 STXBP2 IL5RA CRHR1
MDK SF3B1 CXCR4 CTSL THPO PLSCR1 HPGDS LTC4S VAMP8 ABCC1 S100A12 TSLP GATA1 RIN3 PTPRC MAP2K1 USF1 IGES STAT5B TRPM7 FCGR2B ITGA4 IL16 TNFAIP6 BCL2L1
CHIC2 SERPINB2 IL4R PLK1 PCNA THBD HSP90AB1 GATA2 TPT1 LILRB4 CXCL8 LAT RASGRP1 HRH3 MATK AREG LILRB1 HSP90AA1 TNFSF4 SPHK2 CD300A DCN CTSC TNFRSF9 RGS13
MIR146A PRKCD S1PR2 BGN DAB2 FAS IL1RN NECTIN2 NR4A3 NDST1 PARK7 TLR4 PPARG CXCR3 FES RLN2 TP53 IL4 SPHK1 CRTC2 INHBA PTEN LTB4R2 ADORA3 ADAMTS9
CD84 OSM TACR1 C3AR1 MAPK14 AHR MIR221 GZMB FCER1A NR4A1 NCS1 CLEC7A ITGA3 TNFSF10 STAT3 JAK2 UCN CD34 STXBP1 CCR3 NFKB1 PTGDR ERBB2 F2RL3 BCL2A1
PLD2 MMP9 LAMA3 PTGDS CLEC4E CPA3 ACTA2 ACE P2RX7 PPBP SLC18A2 LILRB3 IL9 INPPL1 MAPK3 CD300C SNAP23 HTRA1 CBLB ITGAV BDNF TLR2 VCAM1 MIR222 PTGDR2
IL31 PRKCA CD63 ADAMTS5 GAB2 NR4A2 INHA HPSE PTGS2 IL2RA NOX1 NHERF2 CXCR1 PATZ1 LILRA2 MIF SERPINB6 KDR RABGEF1 GRK2 PRKCB UCP2 ARRB2 GZMK CD200R1
ALOX15 ADORA1 MMP2 BCL2L11
